Organism: Homo sapiens
Source: ChEA3 tissue library, prostate
Content: genes co-expressed with the factor in samples of this tissue

Co-expressed genes (300):
GOLGA2P4 RPL41P1 YRDCP1 RP1-47A17.1 RP5-827A12.2 HMGB1P23 AC005776.1 RP11-160A9.3 RP11-235P11.1 RP1-229K20.9 RP5-1166A24.1 RP11-571F15.3 TLNRD1 SPRN CYP2T1P ISG20 RP11-28B23.1 RP11-420A21.1 AC007327.6 NOL3 RP11-11M20.2 RP11-864G5.7 MARK2P8 AC025750.7 ENO1P3
MCCD1P1 HSPE1P19 RP11-106E7.1 TATDN2P2 AL139333.1 RIPOR3 CTB-56J15.1 RP11-571F15.2 BCAR1 FDPSP3 RP11-72B4.2 ZNF446 DNMBP CCDC85C AL049758.2 RPL7L1P2 SLC10A6 RP11-225B17.1 HSPE1P26 PAOX RBPMSLP COX6CP1 AC005077.14 RP4-777G9.1 NDUFAB1P1
SNX18P9 BNIP3P18 RPL4P6 GS1-124K5.10 ATP6V0E1P1 RP11-126O22.11 RPS20P15 RP3-393P12.1 RP4-800G7.3 RP3-343K2.4 CFAP161 HMGN2P39 RP11-505P4.5 NANOGNBP3 KDM6B UBALD1 RP11-113K21.1 ZDHHC11B FTH1P24 RP11-212F11.1 AP000619.6 XKR6 RP11-829H16.1 RP11-640N20.5 AP000351.4
ZNF277 RHOT1P1 RP11-391L3.5 RP11-174C7.3 CTB-50L17.14 RP11-958N24.2 MNT MKRN6P GS1-309P15.3 AC159540.14 RRBP1 MIDEAS RP11-357G3.1 RP11-745A24.1 MROH5 RP11-365D9.1 RP11-494I9.1 MTG1 NTNG2 MCCD1P2 RP11-1281K21.9 SYCE1 RP3-522J7.5 CTC-422A18.1 MTND4P3
NDEL1 FTLP8 RP11-476C8.2 WBP1LP4 KCNJ10 ABHD17C RP11-126O22.3 FAM90A20 CTD-2024I7.1 GGN B3GALNT1P1 SLC16A8 PTMAP6 SLC22A5 ASPSCR1 RP11-725G5.3 COX6CP17 RP11-631M6.3 MAP2K3 TBC1D4 PHYKPL RP5-1042K10.12 CTB-54O9.9 YBX1P3 ARFRP1
RP11-179D22.1 MTND5P2 OR6L1P RP11-646I19.1 FAM131A RP11-126O22.6 RP11-126O22.4 CTC-209L16.1 CDCA4P4 OFD1P7Y ADGB SAXO1 RP11-462D18.2 CLPTM1L RP11-126O22.2 BIN3 ZNF324 AC002543.2 MTND6P5 RP11-126O22.5 SMG1P7 RPS27P18 RPL6P12 RP5-1189B24.1 OSGEP
YBX1P8 CNOT12 KLHDC4 RP11-5A19.5 EGLN2 RP11-585K6.2 MTCO3P19 EXTL2P1 ATP6V0A1 ASPG GNB1L DEFB110 RP11-6J24.3 ZNF8-ERVK3-1 MGRN1 RPL29P14 ABHD17A PRAMENP ROGDI FOXR2 RPL26P20 NDUFB4P10 RP11-432M8.19 BRF1 NUMBL
TRAF4 SOX4 OR51C1 TBC1D10A HSD17B7 OR1L1 SAMD11P1 GALNS LA16C-2F2.5 SNRNP70 ZNF276 RP11-404K5.3 GRAMD4 USP17L13 RP11-395C17.1 HSF4 RP11-468E2.4 TYRO3P CDHR5 RP11-452D2.2 ARHGAP32 FBXL8 OR52Y1P CTD-3073N11.7 TAF10
CTC-398G3.1 PHETA1 CTD-2282P23.1 TCF7 RANP2 FBXO31 RP13-638C3.6 OR7D1P TPRN DPH1 TCF25 SLC25A29 NF1P6 KLF6 TACC2 COQ8B ANKRD11 AC005077.8 PMM2 NPIPB4 SPDYE4 C17orf107 PTMS CTD-2522E6.4 FABP12
TPGS1 RP11-433A19.2 MLYCD NPM1P26 PIGL RP11-789L4.1 SHISA6 SLC25A44 FIGLA AC011406.2 MIDN VENTXP7 EDDM3A RP11-117N2.2 RPL29P32 STAG3 METRNL NDUFA9P1 RP11-379P1.4 IGHMBP2 SIAE CYP2T3P RP11-760D2.12 RP11-157L3.9 OR1H1P
AC005363.9 CAPN15 EVL OXGR1 BNIP3P17 RP11-72M10.8 ULK1 FAM107B RAB40C CTC-281F24.5 CSNK1G2P1 MYH7B CEP170B RARRES2P3 RP11-823P9.3 ARID3B TMEM80 RP11-214J9.1 PCYT1B MXRA5Y BNIP3P25 CDRT4 OR51S1 LTBR GU182353.1
RTEL1-TNFRSF6B RP11-347C12.1 TUSC3 RPL34P21 SMG6 INO80E ABAT RABEP2 SLC25A39P1 ZNF580 DIP2C-AS1 RP11-73E6.2 SPDYE2 AC017081.1 AC017081.3 RP5-925F19.1 HSD17B1 PACS2 PLEKHO2 GET4 RP11-139K1.2 PRR5 SIRT2 BSNDP2 EHBP1L1

Transcription factor: ZNF575 (zinc finger protein 575)
